Gene set: muscular dystrophy
Species: Homo sapiens
Database: Enrichr library OMIM Disease
Set type: genes associated with a disease
Resource: http://www.omim.org/downloads

Genes (33):
- ANO5 (anoctamin 5)
- CAPN3 (calpain 3)
- CAV3 (caveolin 3)
- COL6A1 (collagen type VI alpha 1 chain)
- COL6A2 (collagen type VI alpha 2 chain)
- COL6A3 (collagen type VI alpha 3 chain)
- DMD (dystrophin)
- DNAJB6 (DnaJ heat shock protein family (Hsp40) member B6)
- DYSF (dysferlin)
- EMD (emerin)
- FKRP (fukutin related protein)
- FKTN (fukutin)
- FSHMD1A (facioscapulohumeral muscular dystrophy 1A)
- HNRNPDL (heterogeneous nuclear ribonucleoprotein D like)
- LAMA2 (laminin subunit alpha 2)
- LARGE1 (LARGE xylosyl- and glucuronyltransferase 1)
- LMNA (lamin A/C)
- MDC1B (Muscular dystrophy, congenital, 1B)
- MYF6 (myogenic factor 6)
- MYOT (myotilin)
- PABPN1 (poly(A) binding protein nuclear 1)
- PLEC (plectin)
- PLIN4 (perilipin 4)
- POMT1 (protein O-mannosyltransferase 1)
- SELENON (selenoprotein N)
- SGCA (sarcoglycan alpha)
- SGCB (sarcoglycan beta)
- SGCD (sarcoglycan delta)
- SGCG (sarcoglycan gamma)
- TCAP (titin-cap)
- TNPO3 (transportin 3)
- TRIM32 (tripartite motif containing 32)
- TTN (titin)
